Set: PMC3470785-NIHMS377161-supplement-14.pdf-164-STK38L STK38L
Species: Homo sapiens
Database: Enrichr library Rummagene kinases
Study: PMC3470785
Set type: gene sets mined from supplementary tables of open-access papers
Resource: https://rummagene.com/

Genes (27):
AKT3, AQR, ARID5B, AUTS2, CAST, CHD8, CHN1, DAZAP2, DTX4, ENDOD1, ERAP1, EXOC3, EXOSC7, HACD2, HIVEP2, HMGXB4, HNRNPC, HNRNPCL1, HNRNPCL2, HNRNPCL4, MAP4, MRPS31, NEMP1, RBM34, STK38L,
STX7, WWP1
